Organism: Homo sapiens
Source: Enrichr library UK Biobank GWAS v1
Set type: genes mapped to variants associated with a trait
Resource: https://www.ukbiobank.ac.uk/tag/gwas/

Genes (27):
OR5V1 TRIM27 OR2H2 POM121L2 PDPN POLR1H H1-5 TUBB HLA-DRB1 LASP1 HLA-B TRIM26 RPP21 ZKSCAN4 OR14J1 BTN3A2 SLC17A1 ADRA2A SLC44A4 CCDC97 HLA-G RHBDD1 HPR NYAP2 PID1
ZNF184 TNFRSF10D

Gene list: ICD10 unspecified haematuria R31
